Compound: p-MPPI
Species: Homo sapiens
Database: Probes & Drugs

Targets (6):
- CYP2C19 (cytochrome P450 family 2 subfamily C member 19): biochemical pActivity 5.0
- CYP2D6 (cytochrome P450 family 2 subfamily D member 6 (gene/pseudogene)): biochemical pActivity 5.4
- HIF1A (hypoxia inducible factor 1 subunit alpha): biochemical pActivity 4.8
- HTR1A (5-hydroxytryptamine receptor 1A): antagonist; biochemical pActivity 8.4
- MTOR (mechanistic target of rapamycin kinase): cellular pActivity 5.06
- TSHR (thyroid stimulating hormone receptor): biochemical pActivity 5.4
